positive regulation of leukocyte adhesion to vascular endothelial cell
Gallus gallus, Gene Ontology annotations

Any process that activates or increases the frequency, rate or extent of leukocyte adhesion to vascular endothelial cell.

Identifier: GO:1904996
Synonyms: up regulation of leukocyte adhesion to vascular endothelial cell; up-regulation of leukocyte adhesion to vascular endothelial cell; upregulation of leukocyte adhesion to vascular endothelial cell
Parent terms: is a positive regulation of leukocyte cell-cell adhesion; is a regulation of leukocyte adhesion to vascular endothelial cell
Regulates: positively regulates leukocyte adhesion to vascular endothelial cell
Child terms with annotated genes: positive regulation of leukocyte tethering or rolling (4); positive regulation of leukocyte adhesion to arterial endothelial cell (1)
Aspect: biological process
Evidence codes: IEA electronic annotation

Genes annotated directly: involved in, IEA (4):
- ETS1 (v-ets avian erythroblastosis virus E26 oncogene homolog 1)
- FUT7 (fucosyltransferase 7)
- NFAT5 (nuclear factor of activated T-cells 5)
- TRAF6 (TNF receptor associated factor 6)

Further genes annotated to more specific terms (5):
- ST3GAL4 (ST3 beta-galactoside alpha-2,3-sialyltransferase 4)
- CHST2 (carbohydrate sulfotransferase 2)
- GCNT1 (glucosaminyl (N-acetyl) transferase 1)
- FUT4 (fucosyltransferase 4)
- EPHA4 (EPH receptor A4)
